# Mouse 231 L6 IT CTX

Organism: Mus musculus
Source: Enrichr library Allen Brain Atlas 10x scRNA 2021
Set type: marker genes of a cell type
Resource: https://portal.brain-map.org/

Up-regulated or higher (74):
F8a, Crem, Ifrd1, Ndel1, Peli1, Rasa2, Jarid2, Tspan31, Nrdc, Mest, Dgcr6, Per2, Samd4b, Phlpp1, Dusp6, 4930415C11Rik, Cap1, Disp3, Nr4a1, Kdm6b, Fosb, Zmiz1, Cdkn1a, Mapk4, Mrpl33,
Kbtbd11, Tet3, Dok5, Fam220a, Por, Aprt, Bcl9, Pcsk1, Fndc3a, Trank1, Odc1, Lrfn2, Pdgfa, Cldnd1, Fmnl1, Junb, Etv3, Scg2, L3mbtl3, Tlcd2, Nptx2, Pcnx4, Sik2, Dot1l, Srgap1,
Gmeb2, Adgrd1, Pabpc1, Inhba, Preb, Cgref1, Arfgap2, Fosl2, Fos, Rgs2, Mapk6, Spry2, Cystm1, Stk40, Zdbf2, Rap1b, Arhgef3, Abhd2, Maml3, Nr4a3, Bdnf, Atf6, Ing2, Arc

Down-regulated or lower (42):
- Peg3 (paternally expressed 3)
- Rora (RAR-related orphan receptor alpha)
- Atxn7l1 (ataxin 7-like 1)
- Rps10 (ribosomal protein S10)
- Bicral (BRD4 interacting chromatin remodeling complex associated protein like)
- 1500011B03Rik (RIKEN cDNA 1500011B03 gene)
- Nav2 (neuron navigator 2)
- Rpl35rt (ribosomal protein L35, retrotransposed)
- Gm9493 (predicted gene 9493)
- Slc25a27 (solute carrier family 25, member 27)
- Nalcn (sodium leak channel, non-selective)
- Rpl18 (ribosomal protein L18)
- Adcy2 (adenylate cyclase 2)
- Rere (arginine glutamic acid dipeptide (RE) repeats)
- A230006K03Rik (RIKEN cDNA A230006K03 gene)
- Micu3 (mitochondrial calcium uptake family, member 3)
- Gm10036 (predicted gene 10036)
- Naca (nascent polypeptide-associated complex alpha polypeptide)
- Rps18-ps5 (ribosomal protein S18, pseudogene 5)
- Scn1a (sodium channel, voltage-gated, type I, alpha)
- Ksr2 (kinase suppressor of ras 2)
- Cdr1os (cerebellar degeneration related antigen 1, opposite strand)
- Rps7 (ribosomal protein S7)
- Cplx1 (complexin 1)
- Plekhm3 (pleckstrin homology and RUN domain containing M3)
- Rpl10a (ribosomal protein L10A)
- Rps18 (ribosomal protein S18)
- Disp2 (dispatched RND transporter family member 2)
- Cdkal1 (CDK5 regulatory subunit associated protein 1-like 1)
- Rpl3 (ribosomal protein L3)
- Kcna2 (potassium voltage-gated channel, shaker-related subfamily, member 2)
- Rpl11 (ribosomal protein L11)
- Epb41l3 (erythrocyte membrane protein band 4.1 like 3)
- Eml6 (echinoderm microtubule associated protein like 6)
- Taf1c (TATA-box binding protein associated factor, RNA polymerase I, C)
- Reps2 (RALBP1 associated Eps domain containing protein 2)
- Rpl28 (ribosomal protein L28)
- Syne1 (spectrin repeat containing, nuclear envelope 1)
- Tnrc6b (trinucleotide repeat containing 6b)
- Rps9 (ribosomal protein S9)
- Rpl7 (ribosomal protein L7)
- Rpl27-ps3 (ribosomal protein L27, pseudogene 3)
